Organism: Homo sapiens
Source: Harmonizome dataset COSMIC Cell Line Gene Mutation Profiles
Set type: cell line
Association: gene-cell line associations by mutation of gene in cell line
Measurement: gene mutation by data aggregation

Genes (672):
AASS, ABCA13, ABCA4, ABCB4, ABCB5, ABCG8, ABHD10, ACAD11, ADAD2, ADAMTSL2, ADCY2, ADGRD2, ADM, ADSS1, AGAP7P, AGBL3, AGO1, AHCYL1, AKIRIN1, ALDOA, ALPK1, ALPK2, ALX1, ANAPC2, ANKLE2,
ANKRD16, ANKRD17, ANKRD30BL, ANKRD36, ANO3, AP2A1, AP2A2, APP, ARHGAP45, ARHGEF10L, ASIC3, ASPM, ATAT1, ATL2, ATP2B1, ATP2B3, ATP5MGL, ATP6V0C, ATP8A2, ATP8B4, ATP9A, ATR, AUH, AWAT2, BACH2,
BAZ2B, BCAR3, BCLAF1, BECN1, BLTP1, BLTP2, BMAL2, BMPR1B, BMX, BOD1L1, BORCS5, BPNT1, CA1, CACHD1, CACNA1B, CACNA1E, CACNA2D1, CACNG2, CADPS, CAP1, CAPN14, CARD14, CARMIL1, CASP14, CCDC149,
CCDC18, CCDC71, CCDC8, CCDC9, CD44, CD58, CD80, CD83, CDC42, CDC42BPA, CDC42EP3, CDH16, CDH23, CDH3, CDK13, CDKN2AIP, CENPC, CEP290, CEP57L1, CFAP97, CHD9, CHRNA7, CIITA, CLASP2, CLDN5,
CLOCK, CMAHP, CNNM3, CNTNAP3, CNTNAP4, COL11A1, COL24A1, COL2A1, COL4A4, COL5A1, COLEC10, COPA, CORIN, CRISP3, CSHL1, CSMD1, CSMD3, CSNK1G3, CSPG4, CSRP3, CYBB, CYP20A1, CYP21A2, CYP27A1, CYTH1,
CYTIP, DAAM1, DAB1, DACH2, DARS2, DCLRE1C, DCX, DDOST, DDX23, DEFB115, DENND2B, DENND2C, DENND3, DGCR8, DHX37, DIP2C, DISC1, DKK2, DLEC1, DLGAP3, DMTF1, DNAH1, DNAH10, DNAH11, DNAH14,
DNAH5, DNAH7, DPP8, DST, DUSP16, DUSP2, E2F7, ECT2L, EEF2K, EFL1, EGR1, EHBP1L1, EHMT2, EIF4G2, EIF4H, ELAPOR2, ELF5, ELOVL4, EPB41L1, EPG5, EPHB6, EPM2A, EPPK1, ERCC6L, ERICH6B,
ETAA1, ETV1, EXOSC5, EXT2, EYA1, F13B, FAM186B, FAM86C1P, FASTKD2, FBN2, FBN3, FBXO22, FBXO9, FDX1, FFAR3, FGD5, FGGY, FLG, FLNC, FMO6P, FRMD6, FRMPD2, FRYL, FSHR, FYCO1,
GABRG1, GATB, GC, GGT7, GLI3, GLIS3, GLYR1, GMIP, GOLGA8H, GOLM2, GPATCH4, GPT, GPT2, GRIA2, GRIN2B, GTF3C4, GTPBP3, GUCY1B1, GUCY2F, H1-2, H1-3, H1-5, H2AC4, H2BC4, H3-3A,
H4C13, HCK, HCLS1, HERC1, HGFAC, HHIP, HINT3, HIPK2, HLA-A, HLA-C, HNF4A, HNRNPA1L2, HOXC10, HPDL, HSPA4, HSPA5, HYDIN, ICE1, IFNA13, IFT172, IGFBP1, IGLL1, IGLL5, IL1RAPL1, INA,
INPP4B, INPP5D, IRF2BPL, IRF4, IRGC, IRX1, ITFG2, ITGA1, ITGA2B, ITGAE, ITGB7, JARID2, KCND2, KCNJ11, KCNQ3, KIAA1217, KIAA1671, KIF26B, KIR3DL1, KLF3, KLHL1, KLHL14, KLHL5, KNDC1, KRI1,
KRT10, KRT28, KRTAP4-5, KRTAP5-7, KYAT3, LAMA1, LAMC3, LGALS9C, LGMN, LHCGR, LLGL1, LMO7, LNPEP, LONP2, LRATD1, LRP1B, LRP4, LRPPRC, LRRC23, LRRIQ1, LRSAM1, LTK, MAB21L2, MACF1, MAGEE1,
MAGT1, MAP2K4, MAP3K13, MAPK13, MAPK8, MAPKAPK5, MASP1, MASTL, MATN2, MBD3L3, MC1R, MCF2, MCOLN3, MDN1, MED1, MELTF, MIA3, MID1, MIIP, MLH3, MLLT1, MLLT6, MLYCD, MMP12, MMRN1,
MOB1B, MORN1, MPHOSPH8, MRPL37, MRPS31, MSH2, MSH5, MSLNL, MTIF2, MTMR1, MTMR2, MTSS1, MTUS1, MUC12, MUC16, MUC21, MUC4, MUSK, MXRA5, MYCBP, MYH1, MYH15, MYH2, MYH8, MYO16,
MYO7A, N4BP1, NBN, NBPF14, NBR1, NCAN, NCAPH2, NCR3LG1, NDST3, NEB, NECAB1, NEDD9, NFKBIE, NHSL2, NIN, NKTR, NME4, NOP14, NOS1AP, NOXO1, NPHP3, NPM1, NPRL3, NPY5R, NR1I3,
NR2C2, NRBF2, NRF1, NRP2, NSUN7, NXF3, OBSCN, OBSL1, OPCML, OR10AG1, OR10J1, OR4E2, OR51A2, OR51A4, OR51J1, OR52I2, OR5K4, OR8B12, OTC, OTOL1, OTOP1, OXR1, P2RX1, PAPLN, PCBP1,
PCDH15, PCDHB13, PDCL2, PDE4DIP, PDE8B, PEAK1, PER1, PEX19, PGM1, PHC3, PHF1, PHGDH, PHRF1, PI4KB, PIEZO1, PIEZO2, PIK3C3, PKD1, PKD1L2, PKN2, PKP2, PLCE1, PLCZ1, PLD4, PLEKHF2,
PLXNA4, PLXNB3, PM20D1, PMS2, PODN, POLK, POLR2A, POLR2C, PPFIA1, PPFIA2, PPFIA4, PPFIBP1, PPP1R15B, PPP1R21, PPP1R9A, PPP2R3A, PPP4R2, PRCP, PREX2, PRKACB, PRKCD, PRMT7, PRRC2A, PRRC2B, PRUNE2,
PSD, PTF1A, PTPN2, PXDN, RAB11FIP1, RAB3IP, RAD18, RAD21, RAD54L2, RAI1, RALGDS, RAMP1, RAPGEF1, RAPH1, RASEF, RBAK, RBM6, RBP3, RD3, RECQL, REP15, RESP18, RFLNA, RGP1, RGS6,
RHBG, RHCE, RHPN2, RIPK3, RNF212, RNF6, RNGTT, ROBO1, ROBO2, ROBO4, RPL7A, RPS3, RRBP1, RRP7A, RRP9, RTF2, RTL8C, RUFY2, RUNDC3B, RUVBL1, SACS, SAMM50, SCGB3A2, SCN11A, SCN1A,
SCUBE1, SCYL2, SELENOP, SEMA3A, SEMA4G, SEMA5A, SEPTIN6, SESTD1, SEZ6, SHC2, SHROOM3, SI, SIDT2, SIM1, SIN3B, SLA2, SLC11A1, SLC12A4, SLC12A7, SLC15A2, SLC17A1, SLC22A11, SLC22A14, SLC26A9, SLC27A4,
SLC28A1, SLC35B2, SLC38A4, SLC38A6, SLC39A12, SLC39A7, SLC39A8, SLC41A3, SLC45A3, SLC46A3, SLC4A4, SLC5A10, SLC5A11, SLC66A2, SLC67A2, SLC9A6, SLCO1A2, SLFN5, SLIT2, SLITRK2, SLX4, SMARCAL1, SNX15, SNX19, SOX1,
SP100, SPTAN1, SPTBN5, SRGAP3, SSH3, SSX1, ST6GAL1, STEAP4, STK32A, STX18, SUPT6H, SVEP1, SWAP70, SYNE1, SYNE2, SYT10, SYT9, TACSTD2, TAF1L, TBC1D10A, TCHH, TDRD5, TEAD2, TECPR1, TGM7,
THOC7, TJP3, TM6SF1, TMEM107, TMEM129, TMEM179B, TMEM218, TMEM35A, TMEM74, TNFRSF1A, TNFSF15, TNFSF8, TNPO3, TNXB, TOX3, TPCN1, TPO, TRAF6, TRAP1, TRIM33, TRPC6, TSEN2, TSKS, TSPAN9, TSPYL1,
TTC5, TTN, TUBGCP6, TULP4, TYR, TYRO3, UBE2S, UBL7, UBXN7, UGT1A1, UGT1A10, UGT1A3, UGT1A4, UGT1A5, UGT1A6, UGT1A7, UGT1A8, UGT1A9, UPK3B, USF3, USP34, USP7, VAMP1, VARS1, VASP,
VAV1, VCP, VIPR1, VPS13B, VPS39, VPS52, VRTN, VWA5A, VWF, WARS2, WDFY3, WDHD1, WDR62, WDR88, WNK1, WNK2, XKR7, YIPF4, YTHDC1, YWHAQ, ZBTB12, ZFP36L1, ZMYM5, ZNF133, ZNF154,
ZNF160, ZNF175, ZNF257, ZNF26, ZNF292, ZNF326, ZNF333, ZNF345, ZNF417, ZNF518A, ZNF573, ZNF585A, ZNF600, ZNF619, ZNF70, ZNF717, ZNF875, ZNF878, ZNRF4, ZP2, ZP4, ZSCAN22

Set: CRO-AP2
